Organism: Mus musculus
Source: Enrichr library TRRUST Transcription Factors 2019
Set type: curated targets of a transcription factor
Resource: https://www.grnpedia.org/trrust/

Genes (10):
- Ovol2 (ovo like zinc finger 2)
- Ifi204 (interferon activated gene 204)
- Nr2e1 (nuclear receptor subfamily 2, group E, member 1)
- Dsg4 (desmoglein 4)
- Creld2 (cysteine-rich with EGF-like domains 2)
- Id3 (inhibitor of DNA binding 3)
- Id2 (inhibitor of DNA binding 2)
- Bmp2 (bone morphogenetic protein 2)
- Smad6 (SMAD family member 6)
- Col2a1 (collagen, type II, alpha 1)

Gene set: SMAD5 mouse
